Gene list: Endomyocardial fibrosis
Species: Homo sapiens
Database: Enrichr library Rare Diseases GeneRIF ARCHS4 Predictions
Set type: genes associated with a disease
Resource: https://www.ncbi.nlm.nih.gov/gene/about-generif

Genes (200):
PRKACA, SLC15A3, VASP, EMILIN2, PLEKHM2, MAP2K3, TRIM25, CTSD, RASL11A, CD68, ELL, TMEM127, ACTN1, ACSL1, HEXB, TIMP2, B4GALT5, NUCB1, TNFRSF1B, SIRPA, ITGB1, HSPB7, RRAS, CD14, SIGLEC1,
CHMP4B, TPM4, NINJ1, WDR1, METRNL, LILRB4, LHFPL2, IL6, PIK3R5, CAPNS1, SDF4, TRIP10, NIPAL4, ELF4, CXCL3, TGFBR2, MYO9B, IL1RN, DSE, IL13RA1, XIRP1, OSCAR, ARHGAP31, PFKFB3, UNC93B1,
FOLR2, NFKB2, DHX58, C1QA, MAN2B1, GNAI2, S100A11, MSC, LAMP1, CREG1, IER3, GNS, MAPKAPK2, MYL9, MMP19, MGAT1, CHPF2, EHD4, ANXA11, IRAK2, TRAF1, TSPAN4, IL1B, MVP, CCR5,
IFNGR2, RELB, TNFRSF1A, TNIP1, MYBPC3, PDCD1LG2, SNX9, SPHK1, TYMP, DRAM1, SECTM1, EHD1, MMP9, MYOF, TOM1, HK3, LTBP2, NFE2L1, PALM2AKAP2, CTSB, CEBPB, NFKB1, ABCD1, SRC, TLR2,
ARAP1, CD4, RIPK1, SLAMF7, NIBAN2, HCK, SLC2A6, MOB3C, PTGS2, EFEMP2, TNFAIP2, TLN1, LILRB2, RAB7B, CKAP4, PIM3, PICALM, ICAM1, CDKN1A, TFE3, SIGLEC9, ZYX, GRINA, PILRA, CD274,
CCRL2, BCL3, FCGRT, PLAUR, CAST, PLEKHO2, FLVCR2, FAM20C, GPR84, ARHGEF11, SOCS3, TPCN1, LILRB3, PSAP, TICAM1, EHBP1L1, TGFBI, PTPN1, PPARD, OGFR, DNASE1L1, ENG, PML, SOD2, STAB1,
TBC1D2B, ISY1-RAB43, ABTB2, C1QC, ATP13A3, CLCF1, CYP1B1, SBNO2, NEK7, LRP1, CLIC4, LRP10, LILRB5, TCIRG1, TMBIM1, FNDC3B, PTX3, CEBPD, RAPGEF1, IGF2R, LAMB2, MMP14, ZDHHC5, OGDH, CASP5,
GRN, PXDC1, IL27, AMPD3, FURIN, SPSB1, GAA, LACTB, MYH9, ADORA2A, RCN3, KIF13A, FOSL2, CD163, ANPEP, GRAMD1A, ZC3H12A, DENND5A, RNF19B, PRKCD, SQOR, RHOQ, PPP1R18, HELZ2, CTSZ
